regulation of establishment or maintenance of cell polarity
Bos taurus, Gene Ontology annotations

Any process that modulates the frequency, rate or extent of the specification, formation or maintenance of anisotropic intracellular organization or cell growth patterns.

Identifier: GO:0032878
Parent terms: is a regulation of cellular process
Regulates: regulates establishment or maintenance of cell polarity
Child terms with annotated genes: regulation of establishment of cell polarity (14)
Aspect: biological process
Evidence codes: IBA biological aspect of ancestor; IEA electronic annotation; ISS sequence or structural similarity

Genes annotated directly (3):
- LLGL1 (LLGL scribble cell polarity complex component 1): involved in, IBA
- LLGL2 (LLGL scribble cell polarity complex component 2): involved in, IEA
- TEK (TEK receptor tyrosine kinase): involved in, ISS

Further genes annotated to more specific terms (14):
ABL1, ARFGEF1, CDH5, CYRIB, DOCK8, GSN, KANK1, KIF20B, KRIT1, PLEKHG3, RACK1, RAP1B, RIPOR2, SHTN1
